# mir-515

Organism: Homo sapiens
Source: miEAA, miRBase Family precursor

microRNAs (42):
- hsa-mir-1283-1
- hsa-mir-1283-2
- hsa-mir-515-1
- hsa-mir-515-2
- hsa-mir-516a-1
- hsa-mir-516a-2
- hsa-mir-516b-1
- hsa-mir-516b-2
- hsa-mir-517a
- hsa-mir-517b
- hsa-mir-517c
- hsa-mir-518a-1
- hsa-mir-518a-2
- hsa-mir-518b
- hsa-mir-518c
- hsa-mir-518d
- hsa-mir-518e
- hsa-mir-518f
- hsa-mir-519a-1
- hsa-mir-519a-2
- hsa-mir-519b
- hsa-mir-519c
- hsa-mir-519d
- hsa-mir-519e
- hsa-mir-520a
- hsa-mir-520b
- hsa-mir-520c
- hsa-mir-520d
- hsa-mir-520e
- hsa-mir-520f
- hsa-mir-520g
- hsa-mir-520h
- hsa-mir-521-1
- hsa-mir-521-2
- hsa-mir-522
- hsa-mir-523
- hsa-mir-524
- hsa-mir-525
- hsa-mir-526a-1
- hsa-mir-526a-2
- hsa-mir-526b
- hsa-mir-527
